Organism: Schizosaccharomyces pombe
Source: Gene Ontology annotations
Aspect: biological process
Evidence codes: EXP inferred from experiment; IBA biological aspect of ancestor; IEA electronic annotation; IGI genetic interaction; IMP mutant phenotype; ISO sequence orthology; NAS non-traceable author statement; TAS traceable author statement

Genes annotated directly (25):
- fft3 (protein Fft3): involved in, EXP PMID:31575705
- mhf2 (FANCM-MHF complex subunit Mhf2): involved in, IGI with fml1 PMID:20347428; IBA
- rad60 (DNA repair protein, SUMO-related Rad60): involved in, IMP PMID:16354704
- slx1 (structure-specific endonuclease catalytic subunit Slx1): involved in, NAS PMID:14528010; TAS PMID:16467377
- eme1 (Holliday junction resolvase subunit Eme1): involved in, IMP PMID:12084712; IBA
- nup132 (nucleoporin, WD repeat Nup132): involved in, IMP PMID:33159083
- mus81 (Holliday junction resolvase subunit Mus81): involved in, IMP PMID:28586299; IEA
- rad50 (DNA repair protein Rad50): involved in, IMP PMID:29215009
- mms1 (E3 ubiquitin ligase complex subunit Mms1): involved in, ISO
- pfh1 (DNA repair and recombination protein): involved in, IMP PMID:22426535; IMP PMID:27611590
- ctp1 (CtIP family endonuclease): involved in, IMP PMID:29215009
- swi1: involved in, IMP PMID:23349636
- rad51 (RecA family recombinase RAD51): involved in, EXP PMID:28475874
- mhf1 (protein mhf1): involved in, IBA
- pku70 (Ku domain protein Pku70): involved in, IMP PMID:29215009
- pli1 (SUMO E3 ligase Pli1): involved in, IMP PMID:33159083
- swi3: involved in, IEA
- rqh1 (RecQ type DNA helicase Rqh1): involved in, IGI with reb1 PMID:16303848
- exo1 (exonuclease I Exo1): involved in, IMP PMID:28586299; IMP PMID:29215009
- fbh1 (DNA helicase I, ubiquitin ligase F-box adaptor Fbh1): involved in, IMP PMID:16135799; IBA
- rad52 (DNA recombination mediator Rad52 (previously Rad22)): involved in, EXP PMID:28475874; IMP PMID:28586299
- dna2 (DNA replication endonuclease-helicase Dna2): involved in, IMP PMID:22682245
- slx4 (structure-specific endonuclease subunit Slx4): involved in, NAS PMID:14528010; TAS PMID:16467377
- mus7 (DNA repair protein Mus7/Mms22): involved in, IGI with mus81 PMID:17660542; IMP PMID:17660542; IEA; IBA
- fml1 (ATP-dependent 3' to 5' DNA helicase): involved in, IMP PMID:18851838; IMP PMID:28586299

Shown not to apply (1):
- rtf2 (DNA replication termination factor Rtf2): involved in, EXP PMID:37615341

Complexes and other annotated entities (1):
- slx1-slx4 structure-specific endonuclease complex: involved in, NAS PMID:14528010

Further genes annotated to more specific terms (11):
- npp106 (nucleoporin Npp106)
- pcf1 (histone H3-H4 chaperone, CAF assembly factor (CAF-1) complex subunit A Pcf1)
- pcf2 (CAF assembly factor complex subunit B Pcf2)
- pcf3 (CAF assembly factor complex subunit B Pcf3)
- pmt3 (small ubiquitin-like modifier pmt3)
- rad8 (ATP-dependent chromatin remodeller/ubiquitin-protein ligase E3 Rad8)
- rfp1 (SUMO-targeted ubiquitin-protein ligase subunit Rfp1)
- rfp2 (SUMO-targeted ubiquitin-protein ligase subunit Rfp2)
- rpn10 (proteasome regulatory particle base subunit RPN10)
- slx8 (SUMO-targeted ubiquitin-protein ligase E3 Slx8)
- srs2 (UvrD subfamily ATP-dependent DNA helicase)

GO term: replication fork processing
The process in which a DNA replication fork that has stalled is restored to a functional state and replication is restarted. The stalling may be due to DNA damage, DNA secondary structure, bound proteins, dNTP shortage, or other causes.
Identifier: GO:0031297
Synonyms: collapsed replication fork processing; recovery from replication fork arrest; recovery from replication fork stalling
Parent terms: is a DNA-templated DNA replication maintenance of fidelity
Child terms with annotated genes: replication fork reversal (3); stalled replication fork localization to nuclear periphery (12); mitotic recombination-dependent replication fork processing (15)
